mantle zone of r11Tr
Mus musculus, Enrichr library Allen Brain Atlas

Set type: genes expressed above or below the brain average in a brain structure
Resource: http://www.brain-map.org/

Up-regulated or higher (301):
2510039O18Rik, Abca5, Acap3, Acbd6, Acoxl, Adam7, Adamts5, Adamts6, Adap2, Afm, Angptl7, Anks6, Apoa4, Arhgap30, Arl9, Arsi, Ascc3, Atp1a4, Atp9a, Bcar1, Bdkrb2, Best2, Brms1, C11ORF70, C12ORF71,
C12ORF73, C14ORF39, C15ORF48, C16ORF54, C16ORF95, C16ORF96, C18ORF25, C19ORF81, C1ORF100, C3ORF17, C5ORF45, C9ORF114, C9ORF173, C9ORF85, C9ORF89, Ca13, Capg, Carns1, Cavin4, Cbx1, Ccdc120, Ccdc158, Ccdc82, Ccl1, Cd177,
Cdca4, Cdca5, Cenpk, Cep57l1, Chchd4, Chrne, Cib4, Cldn17, Clvs1, Cnot6, Coq10a, Cox18, Cr1l, CYP2C18, Ddx4, Dhrs4, Dkc1, Dnajb12, Dnase1, Dock8, Duoxa1, Dusp28, Dvl2, E2f4, Erbb3,
Erich6b, Etv4, Exoc3, F2rl2, Fam168b, Fam76b, Fan1, Fap, Fastkd3, Fbln2, Fezf1, Ffar2, Flvcr2, Fosl1, Gabpb1, Gas2, Gata5, Gbp2, Gbx1, Gemin7, Gen1, Gfer, Gfus, Glod5, Glud1,
Glyat, Gm2a, Gp2, Gp6, Gpr21, Grik4, Gstcd, Gzmk, H2aj, Hars2, Hat1, Hepacam, Hhipl1, HIST2H2BF, Hormad2, Hoxa3, Hoxa5, Hoxa7, Hoxb1, Hoxb5, Hoxc9, Hpd, Hsd17b1, Il12rb2, Il1f10,
Il36b, Ing5, Invs, Iqcb1, Iqcf5, Iqsec3, Irf6, Itgbl1, Ivd, Jpt2, Kcnk5, Kcnmb2, Kctd5, KIAA0825, Kl, Krt81, KRTAP13-2, Lcn6, Litaf, Lpar6, Lrrk1, Lsm6, Lyg1, Lyzl6, Magee2,
Map3k14, Mbd3l1, Med21, Meis3, Mmp14, Mmp25, Morc4, Mpzl3, Mrm1, Mrpl43, Mrrf, Ms4a7, N4bp2, Nfam1, Nfe2, Nrf1, Nfkb2, Nppc, Nsun6, Nup210l, Oit3, Olfml1, Osgepl1, Otor, Patl2,
Pax1, Pax8, Pcdh9, Pcdhb11, Pcyox1l, Pde1c, Pdp2, Pds5b, Pfkfb1, Pglyrp1, Pgs1, Pinx1, Pirt, Pla2g12a, Plcd4, Pld5, Plekhg4, Pnliprp1, Polg2, Polm, Prf1, Prim1, Prkcq, Prox2, Prss35,
Prss42, Ptgfr, Pthlh, Ptpn7, Ptprcap, Pwwp3a, Pwwp3b, Rag1, Ralgps1, Rasal3, Rem2, Rilp, Rnase11, Rrh, Rspo4, Rtl3, Runx3, Sart1, Scara5, Scfd2, Sec31b, Sema5b, Septin10, Sertad3, Sfmbt2,
Shcbp1, Shld2, Shroom2, Slc16a11, Slc40a1, Slc45a4, Slc7a13, Slc7a1, Slc9a1, Slc9a4, Slco1c1, Smc2, Sned1, Sp6, Spata20, Spata22, Spns3, Spz1, Stat5a, Stk36, Stk4, Sumo3, Suox, Taf13, Taf2,
TAS2R41, Tbc1d16, Tc2n, Teddm1a, Tex9, Thumpd2, Tlcd3a, Tmc7, Tmed6, Tmem168, Tmem171, Tmem217, Tmem67, Tmem95, Tnfsf13b, Tnni2, Tnrc18, Tomm40, Topors, Tram1l1, Trim31, Trmt2b, Troap, Tsen2, Tstd2,
Ttc24, Txlng, Ubac1, Ubl4a, Ubxn7, Uck2, Unk, Usp36, Utrn, Vax2, Vegfa, Vps72, Wdr41, Wfdc9, Wnt5b, Zbtb37, Zc3h6, Zc3h8, Zfp354c, Zfp473, Zfp592, Zkscan2, ZNF384, ZNF438, ZNF595,
ZNF729

Down-regulated or lower (300):
Cert1, Hsd3b7, Gnao1, Pcbp4, Xiap, Ctbp1, Atxn7, Adamts15, Lrrn3, Tspoap1, Rpgr, Tnr, Commd10, Tle3, Mrps27, Ark2c, Wdr27, Luc7l, Pm20d2, Slc75a1, Hyou1, Ywhah, Wrnip1, Phlda1, Pfdn5,
Ebpl, Zwint, Dlx5, Col6a2, Hcfc1, Orai1, Pdcl2, Wdr4, Ube2a, Telo2, Sfi1, Fank1, Tfam, Atic, Crabp1, Dbndd2, Prmt6, Sfxn1, Lpar2, Eef1e1, Dnajc14, Eif2s1, Ppp1r14c, Ppp1r37, Usp4,
Nudcd1, Rchy1, Kcnk7, Fam169a, Ttc27, Kremen1, Lactb2, Sgce, Lmtk3, Mdm4, Marchf10, Arfgap2, Plpp2, Cd69, Dmtf1, Mpv17l2, Cabin1, Fgd6, Dusp19, Neil1, Ndel1, Ppp1r1b, Ndufa9, Palm3, Arl6ip5,
Rfwd3, Galm, Rbp4, Pkm, Cct5, Srebf2, Me2, Syt14, Slc16a5, Rab13, Gps1, Stx5a, Izumo1, Disp2, Sgms1, Glt6d1, Mms19, Gnl3l, Slc35f1, Snrpb2, Nob1, Nbea, Use1, Rnasek, ZNF25,
C7ORF43, Slc15a1, Pilrb1, Aknad1, ZNF780A, Dcaf12, Cct4, Slc16a13, St13, Upf1, Marchf6, Psme3ip1, Nacc1, Rpl13a, Mrps26, Rps11, Eea1, Tbc1d2b, Camsap2, Tgfbr3, Tspan31, Mlana, Or4q3, Herc1, Aimp1,
Camkk2, Sla2, Atg9b, C5ORF34, Eef1b2, Atp6v1e1, Susd4, Arl2bp, Sema3c, Otp, Pcgf1, Tln1, Gramd1a, Rbm38, Rhobtb3, Flrt1, Kpnb1, Grn, Chl1, Lyrm4, Trmt2a, Ercc8, Sh3bgrl2, Igsf8, Irak1,
Fxr1, Mrpl50, Dctn4, Hdgfl2, Abl2, Men1, Cirsr, Syce1, Ntsr2, Wdr48, Macrod1, Lin37, Tsga13, Bbox1, Ell3, Enpp5, Nalf1, Prph, Mrpl21, Aire, Rab11fip3, Trim39, Tubgcp6, Lrrc8d, Slc25a32,
C9ORF40, She, Or10p1, Llph, P4ha2, Ide, Mdp1, Dym, Aaas, Spcs1, Stk38, Sirt1, Spryd3, Scn2b, Tmeff2, Il18bp, Dtx1, ZNF286A, Il4, Ralyl, Tmem50a, Kdm4c, Klhdc8b, Tcta, Pprc1,
Alpl, Cgref1, Ube2k, Rpl19, Rcor2, Mrps31, Serbp1, Prep, Rab3gap1, Wdr5, Tmem38a, Fgf16, Rpap3, Daam1, Lipg, Hbs1l, Csnk1e, Slc10a6, Kin, Gpat3, Ccnyl1, Dync1li1, Rbm34, C5ORF51, Toe1,
Apex2, Trpt1, Gys2, Sos1, Tmem183a, Sncb, Mau2, Polb, Polr1d, Cidea, Asb13, Tnfsf15, Smg7, Ppp1r9a, Vamp4, Supv3l1, Apbb3, Sorl1, Cd247, Pigp, St18, Ranbp1, Lrrc41, Nek7, S1pr1,
Acsl5, Mbd2, Bbs2, Dct, Snx6, Ppp1r11, Ptgs2, Atp6v1f, Uqcr11, Ugcg, Adgrg6, Eme1, Nectin2, Nell2, C3ORF33, Ankrd61, Rad54l, Pip4k2b, RSPH3, Stx17, Dctn3, Mcfd2, Syvn1, Arl6, Angptl1,
Btg2, Ercc1, Kti12, Otos, Guk1, Neurog1, Tubgcp3, Kif18a, Pusl1, Mrpl4, Rmnd5b, Ppp4r4, Lmod3, Rhbdd1, Mcm4, Fbxw11, Gstp1, Banf1, Fkbp3, Kif23, Hsp90aa1, Smarcd3, LOC100505767, Ttk, Ctps1
